Transcription factor: ERG (ETS transcription factor ERG) (part 8 of 11)
Species: Homo sapiens
Database: UniBind robust binding sites
Method: ChIP-seq peaks with a well-placed motif match, within 1000 bases of a transcription start site; from most of the collection's experiments

Genes with a site, most supported first, continued:
SPRY4, HMHB1, SH3RF2, GRXCR2, TCERG1, AC010251.1, DPYSL3, ABLIM3, CD74, ZNF300P1, ANXA6, AC008641.1, CCDC69, ATP6V1G1P5, AC011337.1, ENSG00000253261, PTTG1, CCNG1, ENSG00000254186, LOC102546299, ENSG00000253512, AC091820.2, ENSG00000248222, ENSG00000279752, ENSG00000253348,
OR1X1P, MIR4281, B4GALT7, HMGB3P22, LINC00847, HEIH, ENSG00000231228, OR2V1, MYLK4, NQO2, NQO2-AS1, RNA5SP201, SLC22A23, ENSG00000260239, PPP1R3G, NRN1, BMP6, AL138885.2, AL138885.3, MAK, ENSG00000290062, EDN1, ENSG00000232947, GMPR, ID4,
SCGN, ENSG00000290217, H3C2, H3C6, BTN2A3P, ENSG00000291008, HLA-F-AS1, ENSG00000227758, ENSG00000273340, AL645939.4, AL645939.5, TRIM15, DDR1, VARS2, SNORD52, SNHG32, C2, EHMT2, ATF6B, PBX2, PSMB8-AS1, PSMB8, PSMB9, HLA-DMA, ENSG00000248993,
LINC00336, MIR5690, LHFPL5, BRPF3, ENSG00000246982, SRSF3, GLP1R, KCNK16, LRFN2, RNU6-643P, PPP2R5D, PPP2R5D-DT, DNPH1, VEGFA, AL136131.3, LINC03040, TMEM63B, CLIC5, ENPP4, AL035701.1, CYP39A1, SLC25A27, ADGRF5, TNFRSF21, CD2AP,
PTCHD4, AL353138.1, LRRC1-DT, LRRC1, ENSG00000218048, RNA5SP208, ENSG00000285844, COL12A1, HTR1B, NT5E, ENSG00000213204, CFAP206, SRSF12, GABRR1, BACH2, RNU6-1106P, SOBP, ENSG00000237234, LOC105377953, FO393415.3, FAM162B, TBC1D32, HSF2, SLC2A12, AL355881.1,
HBS1L, LOC124901405, MYB, OLIG3, ENSG00000220412, ENSG00000236822, ENSG00000257065, SHPRH, ENSG00000213091, AL355497.2, CCDC170, SYNE1, IPCEF1, RNU6-824P, LOC115308161, AL360169.1, CACYBPP3, RNU6-293P, PNLDC1, AIRN, LOC124901457, LINC00602, TBXT, LNCDAT, AFDN,
KIF25, ENSG00000229921, AL596442.4, DLL1, FAM20C, LOC442497, SDK1-AS1, FOXK1, PAPOLB, ENSG00000273084, THSD7A, RPL6P21, TSPAN13, ENSG00000236318, SNX13, ENSG00000279048, ENSG00000223866, HYCC1, IGF2BP3, ENSG00000289109, NPY, ENSG00000288962, HOXA5, HOXA9, ENSG00000277469,
ENSG00000233830, PRR15, ENSG00000223813, LINC01176, ENSG00000290087, TRGV7, TRGV2, AC004837.3, UBE2D4, ENSG00000289251, ENSG00000290107, LINC03209, LINC01447, FIGNL1, ENSG00000290114, NIPSNAP2, ENSG00000227910, ENSG00000287588, ENSG00000272693, FZD9, DTX2, MAGI2-AS3, MAGI2, SRI, RPL21P74,
NPTX2, ENSG00000288889, PTCD1, CPSF4, TMEM225B, OR2AE1, GAL3ST4, ENSG00000225807, ACHE, LRRC17, ENSG00000224415, LHFPL3, GPR85, ENSG00000270997, ENSG00000226962, CAV2, ENSG00000273571, KCND2, FEZF1, LRRC4, ENSG00000241102, AC084864.1, LINC03008, LINC00513, RPS15AP23,
ENSG00000231923, IFT56, ADCK2, DENND11, TAS2R6P, TRBV8-1, TRBV16, EPHA1, ENSG00000290816, ZNF212, GBX1, WDR86, WDR86-AS1, ENSG00000218672, EN2, ENSG00000233038, ENSG00000288985, DLGAP2, CLN8, KBTBD11-OT1, ARHGEF10, LOC105377797, LOC124901872, DEFA11P, ENSG00000284620,
PPP1R3B, RP1L1, SOX7, ENSG00000284610, ENSG00000290829, ENSG00000284746, LINC03019, RNU6-842P, ENSG00000253257, FGF20, ATP6V1B2, LINC02153, ENSG00000280215, LOC124901902, GFRA2, ENSG00000248235, SLC25A37, AF106564.1, CHRNA2, MIR6843, ESCO2, AC068672.1, RNF122, AC069120.1, AC009630.4,
PLAT, CHRNA6, RNA5SP531, PCMTD1, ENSG00000228801, SDR16C5, LINC00968, AC113143.3, NKAIN3, ENSG00000285971, CYP7B1, AC104232.3, ARMC1, ENSG00000285655, CPA6, NCOA2, MSC-AS1, JPH1, PKIA, LOC101927040, TPD52, PAG1, AC011773.1, MMP16, RPSAP74,
MIR3150BHG, MIR3150A, MIR3150B, AC068189.1, UQCRB, UQCRB-AS1, AP002982.2, ENSG00000237704, MIR599, MIR875, ENSG00000253299, ANKRD46, LOC100419977, BAALC, ENSG00000236939, EMC2, TRMT10BP1, SYBU, AC055788.1, TRPS1, LOC105375713, AARD, AC016405.2, ZHX1, ENSG00000278324,
MIR1207, LOC124902022, AC079015.1, AGO2, ENSG00000280303, ARC, AP006547.1, LY6E, GSDMD, TIGD5, MIR937, CYC1, CATSPERQ, ENSG00000271698, TONSL, TMEM276, AL158832.2, LOC124902108, GLIS3-AS1, ENSG00000234534, RANBP6, LINC02851, LURAP1L, FOCAD, HACD4,
DMRTA1, IFT74-AS1, AL356489.1, PRSS3, ARID3C, GALT, ENSG00000258728, CCL19, DNAJB5-DT, DNAJB5, ENSG00000279489, ENSG00000235619, CIMIP2B, NPR2, GNE, LINC01627, FRMPD1, ENSG00000255872, ENSG00000237846, ENSG00000284116, LOC124906869, RPL24P8, PCSK5, FRMD3-AS1, ENSG00000288968,
LOC124902204, PRSS47P, ENSG00000225194, LOC112268039, TRIM14, TGFBR1, PLPPR1, NIPSNAP3A, TMEM38B, RPL31P43, CTNNAL1, SHOC1, ZNF883, ENSG00000291094, SLC31A2, RNF183, TNFSF8, AL157829.1, ENSG00000236643, AL161731.1, PIP5KL1, LCN2, ENSG00000224307, ENSG00000179082, CFAP77,
RXRA, ENSG00000279935, LOC107987142, CARD9, ENSG00000289701, LCN8, ENSG00000272679, LINC02908, GRIN1, ZMYND19, CACNA1B, PLCXD1, IL3RA, P2RY8, CD99P1, MIR6089, LINC03112, CD99, ZNF839P4, WWC3, BMX, EIF1AX, ENSG00000289084, PDK3, MAGEB2,
ENSG00000231069, ENSG00000290955, PRRG1, ENSG00000250349, SRPX, RNU7-7P, ENSG00000223714, CASK, NDP-AS1, EFHC2, FUNDC1, EBP, ENSG00000286268, MAGIX, ENSG00000279422, PRICKLE3, GSPT2, HUWE1, ENSG00000227486, FAAH2, MTMR8, HEPH, EDA2R, ENSG00000225925, RTL5,
CHIC1, MAP2K4P1, ENSG00000277922, NEXMIF, MAGEE1, P2RY10, HDX, KLHL4, DIAPH2-AS1, PCDH19, AL035427.1, AL035427.2, GPRASP2, BEX4, LOC101928335, PAK3, LHFPL1, ENSG00000179101, OCRL, GPC4, MAMLD1, DUSP9, AVPR2, MECP2, FLNA,
ZFY, AC006157.1, RNF223, TNFRSF18, MXRA8, TMEM278, TMEM52, ENSG00000233542, PRKCZ, PRKCZ-DT, ERRFI1, ENSG00000232848, ENSG00000232663, SLC2A5, LINC02606, ENSG00000272078, ENSG00000215785, FBXO6, ENSG00000276470, RNU5E-4P, AL031293.1, ENSG00000291077, NBPF1, ENSG00000186301, MST1L,
ENSG00000290851, ATP13A2, LINC02783, PADI4, AL137127.1, HTR6, ENSG00000289402, PINK1, MIR6084, ENSG00000231978, WNT4, ENSG00000285873, C1QB, LOC107984928, H3P1, RCAN3AS, NCMAP, ENSG00000264443, LDLRAP1, CD52, ZDHHC18, SFN, DNAJC8, RAB42, PUM1,
ADGRB2, IQCC, ENSG00000224066, ENSG00000278966, TRIM62, LOC100420336, ZMYM6, ENSG00000271741, ZMYM4, AL591845.1, ENSG00000230955, FHL3, RNA5SP44, ENSG00000217897, PPIEL, NT5C1A, TRIT1, MFSD2A, SLFNL1, LOC124904158, ENSG00000225099, EIF2B3, ZSWIM5, MAST2, CYP4X1,
FOXE3, TRABD2B, SLC5A9, ENSG00000230585, AL162430.2, AL050343.2, PDCL3P6, TUT4, ACOT11, ENSG00000228121, SGIP1, IL23R, AL035412.1, ENSG00000224493, AC092813.2, AC093433.2, NEXN, AL353651.1, DNAI3, MCOLN3, CCN1, LPCAT2BP, RN7SKP123, ENSG00000178596, NDUFS5P2,
ENSG00000288810, AC104453.1, ENSG00000224685, DPH5, DPH5-DT, SOD2P1, CELSR2, ALX3, ENSG00000227179, TMIGD3, ADORA3, ENSG00000229020, SLC16A1, ENSG00000226419, RPS15P1, LOC100421116, LINC02868, CD101, SPAG17, LOC105378930, HSD3B1, LOC124904631, RNVU1-4, RNVU1-18, NBPF15,
PDZK1, NUDT17, NOTCH2NLA, ENSG00000225603, ENSG00000280649, NBPF9, H2BC20P, ENSG00000290792, PLEKHO1, FALEC, RN7SL473P, RN7SL600P, AL590133.1, TMOD4, TUFT1, AL365436.2, LCE3E, SPRR2D, MIR4258, DCST1, EFNA3, THBS3, ARHGEF2-AS1, UBQLN4, MEX3A,
BGLAP, RHBG, MIR9-1, NTRK1, LRRC71, ENSG00000286005, ENSG00000236957, LOC105371458, KIRREL1, ENSG00000226520, CD1C, OR10AA1P, AL590560.2, ENSG00000287040, SLAMF6, SLAMF7, NECTIN4, USP21, PPOX, ENSG00000290115, B4GALT3, MPZ, RRM2P2, C1orf226, AL358115.1,
LINC01363, LOC101928565, SELP, RN7SL333P, PRRX1, MIR3120, MIR214, MIR199A2, ENSG00000230630, TNFSF18, AL022310.1, AL139142.1, ENSG00000289425, TNR, CLEC20A, TEX35, LOC101928866, ENSG00000289432, AL355482.1, APOBEC4, C1orf21-DT, ENSG00000260976, PDC, AL096803.4, ENSG00000228238,
PLA2G4A, ENSG00000228687, RGS2, ENSG00000237861, AC104461.1, KIF21B, AL358473.1, ASCL5, TMEM9, ENSG00000286600, SYT2, MGAT4EP, LINC01353, ENSG00000288925, PLEKHA6, RNA5SP75, DSTYK, RHEX, EIF2D, IL20, ENSG00000271680, ENSG00000225712, AL023754.2, G0S2, HSD11B1,
IRF6, ENSG00000289700, RNU5A-8P, SLC30A1, AL606468.1, NENF, LOC105372906, TGFB2, ENSG00000232480, LINC02869, LINC02817, RNU6-403P, AL513314.1, LOC124904522, AL359979.1, CAPN8, MIR6741, ENSG00000223282, PRSS38, MRPL55, MIR6742, RNA5SP19, TMEM78, LOC124904542, ENSG00000274121,
LINC01354, ENSG00000288760, ENSG00000282097, ENSG00000286263, LOC105373220, FMN2, LOC100506929, BECN2, LINC02774, CHCHD4P5, SCCPDH, FGFR3P6, OR2B11, OR2W5P, OR2W3, ENSG00000226191, ENSG00000289367, OR2T10, ENSG00000229703, LYPD8, PGBD2, ENSG00000231743, LINC02669, AC025822.2, ENSG00000228291,
NET1, LOC105376381, IL2RA, LINC02649, PRKCQ, PRKCQ-AS1, ENSG00000285988, ENSG00000238266, LINC00706, ENSG00000285845, GATA3, ENSG00000270111, ENSG00000289328, SFTA1P, ENSG00000230322, LOC105376412, AL157392.4, RPSAP7, ENSG00000228181, ST8SIA6, ENSG00000223984, MSRB2, ENSG00000286924, FAM238C, PTCHD3,
ENSG00000288893, ZNF248, ENSG00000236514, HSD17B7P2, RASGEF1A, RNU6ATAC11P, ENSG00000223746, AL139237.1, LINC02659, DEPP1, GPRIN2, ENSG00000289299, ZNF488, MAPK8, ENSG00000248682, RPL13AP19, VSTM4, HMGB1P50, C10orf53, AC022537.1, DKK1, PRKG1-AS1, SLC16A9, CABCOCO1, ARID5B,
ENSG00000289834, STOX1, COL13A1, CDH23, DDIT4, MSS51, MYOZ1, SYNPO2L-AS1, ZSWIM8-AS1, AC063962.1, DUSP13B, AL589863.2, RN7SL518P, ENSG00000277981, RPS24, LINC00856, AC012560.1, NRG3, AL096706.1, ENSG00000278333, ENSG00000270874, AL157893.2, LIPN, ENSG00000224851, MYOF,
ENSG00000280485, ENSG00000234026, CCNJ, ENSG00000231398, ENSG00000257582, SLC25A28, ABCC2, PAX2, SEMA4G, ARL3, SFXN2, ENSG00000278498, PCGF6, SH3PXD2A, SORCS1, ENSG00000288938, GFRA1, KCNK18, NANOS1, GRK5, RN7SL749P, AC025947.1, AL731566.3, MIR3941, FAM53B-AS1,
ADAM12, AL158166.1, LOC124902559, ENSG00000283141, LOC124900609, AL162274.1, AL451069.2, MIR202HG, MIR202, ENSG00000254536, NLRP6, PTDSS2, AC138230.1, GATD1, GATD1-DT, AP006623.1, AP2A2, KRTAP5-5, IGF2, CD81-AS1, TRPM5, LOC101927708, ENSG00000284639, OR55B1P, OR51C4P,
OR51A10P, TRIM22, LOC101927825, OR2AG2, SYT9, NRIP3, AC079296.2, LYVE1, H3P33, MICAL2, MIR6124, TEAD1, ENSG00000290957, MRGPRX4, SAA1, PTPN5, HTATIP2, MUC15, ENSG00000271332, LINC02742, ENSG00000255288, ENSG00000281880, LOC124902847, RCN1, ENSG00000227160,
ENSG00000278822, CIR1P3, AL133330.1, ENSG00000215380, SLC1A2, HNRNPKP3, EXT2, ALX4, AC103681.2, ENSG00000255267, AC103855.3, ENSG00000255519, ENSG00000289990, AC021573.1, ENSG00000254780, APLNR, PRG2, SMTNL1, YPEL4, GLYATL2, ENSG00000254952, MS4A8, CCDC86, PTGDR2, ZP1,
LOC101927495, ENSG00000289194, RNU2-2, CHRM1, SLC22A10, SLC22A11, MIR612, ENSG00000275948, ENSG00000290061, OVOL1, CNIH2, ENSG00000245156, AP001107.2, CD248, BRD9P1, NPAS4, LOC124900311, ENSG00000254596, MRGPRD, MRGPRF, MRGPRF-AS1, LINC02953, AP003555.2, ENSG00000255539, ENSG00000279459,
MIR6754, ENSG00000248903, LOC124902815, ENSG00000238048, RNU6-672P, AP002761.2, ENSG00000256098, ENSG00000286943, ENSG00000255136, TPBGL, TENM4-AS1, RNU6-560P, NAALAD2, ENSG00000279684, ENSG00000278953, LOC107984377, MIR1260B, LOC643381, MMP7, ENSG00000281655, MMP10, CASP4LP, CASP1, ENSG00000289383, LOC102723966,
COLCA1, POU2AF1, ANKK1, DRD2, ENSG00000256717, ENSG00000279771, APOA5, LNC-RHL1, AP000936.1, DSCAML1, AP000757.2, IL10RA, COX7CP3, RN7SL688P, LOC124900316, RNF26, ENSG00000263873, THY1, AP001360.1, TRIM29, GSEC, KIRREL3-AS3, LINC02098, ENSG00000289398, LOC101929538,
KCNJ5, ADAMTS15, MIR8052, ENSG00000237612, ENSG00000279090, AP001999.3, LINC02714, SLC6A12, FKBP4, AC125807.2, AC005865.2, PRMT8, THCAT155, KCNA6, AC005845.1, AC005840.2, ENSG00000269968, RN7SL380P, MIR141, MIR200C, MIR200CHG, ACSM4, CD163, AC092745.4, AICDA,
OLR1, KLRC3, LINC02366, LOC101929053, LRP6, DUSP16, GPRC5A, AC092112.1, PLBD1, PLBD1-AS1, AC073651.1, LMO3, LOC124902888, ENSG00000256994, ABCC9, ENSG00000256372, AC048344.4, RNU6-494P, AC012038.2, AC012038.1, ADAMTS20, DBX2, ENSG00000257319, LOC100419293, MESDP1,
RND1, WNT10B, DDN, ENSG00000257954, FAM186B, AC008147.1, AC008121.2, SLC11A2, CELA1, ACVR1B, RARG, AC023509.3, RPL31P51, ENSG00000275589, PPP1R1A, MUCL1, OR6C4, ENSG00000290754, OR10P1, ITGA7, ENSG00000289965, MMP19, AC025162.2, RBMS2, INHBC,
ENSG00000287908, LRIG3, RNU6-1009P, ENSG00000255866, LINC02408, ENSG00000251301, LRRC10, ENSG00000258168, AC090116.1, LOC124902964, AC011601.1, ENSG00000257113, LINC02882, GLIPR1, ENSG00000198923, AC011611.2, SYT1, ENSG00000257956, AC073569.3, MYF6, ACSS3, PPFIA2, SLC6A15, RASSF9, NTS,
AC079598.1, LINC02458, ATP2B1-AS1, LINC02392, LUM, MIR5700, KRT19P2, ENSG00000289437, ENSG00000285030, RN7SL88P, ENSG00000289949, AC008149.1, ENSG00000257169, MIR1827, GAS2L3, PAH, C12orf42, ENSG00000289387, AC079174.1, RPL30P12, ABTB3, ASCL4, CMKLR1, ISCU, TMEM119,
AC007637.1, ANAPC7, RPL7AP60, HECTD4, AC079384.1, NOS1, AC004263.1, ENSG00000123009, AC069234.1, MLXIP, AC145423.3, AC068790.4, AC068790.7, ENSG00000278973, LINC00939, LINC02826, LINC02372, LOC105370061, ENSG00000256292, AC117500.3, RNA5SP378, MMP17, ENSG00000256108, ENSG00000255703, LINC01072,
XPO4, LOC124903135, ENSG00000289332, MTCO3P2, AL391560.2, PABPC3, ENSG00000289006, AMER2, GPR12, ENSG00000223782, ENSG00000230641, RASL11A, FLT3, FLT1, AL138820.1, AL627232.1, AL139383.1, ENSG00000288767, CCDC169, CCDC169-SOHLH2, RFXAP, ENSG00000230710, RN7SKP2, RGCC, MIR5006,
TSC22D1, HTR2A, SUCLA2-AS1, ENSG00000233456, ENSG00000176882, FAM124A, RNY1P6, TMEM272, ENSG00000285444, UTP14C, ENSG00000285160, MIR759, ENSG00000237092, AL159156.1, DIAPH3-AS1, ENSG00000270856, RNY1P5, LOC100288208, ENSG00000226240, AC000403.1, LINC01038, ENSG00000229246, AL590807.1, SLITRK5, GPC5,
GPC6, AL354811.1, GPR180, ENSG00000289887, ENSG00000234267, ENSG00000286334, GPR18, GPR183, AL139035.2, NALCN-AS1, AL162497.1, AL355974.1, ENSG00000289010, AL353704.2, LDHBP1, RASA3, OR4T1P, PARP2, AL355075.4, RPPH1, ENSG00000258863, MIR6717, TRAV5, TRAV8-3, TRAV8-6,
TRAV36DV7, TRAJ41, OR6J1, RBM23, ENSG00000237054, ENSG00000270433, PPP1R3E, CMTM5, DHRS4L2, PSME1, LTB4R2, AL161663.2, ENSG00000257126, AL136298.1, SEPTIN7P1, AL121790.2, RNU6-1277P, LRFN5, ENSG00000258387, MDGA2, RN7SKP193, AL133485.3, ENSG00000258440, ENSG00000289424, ENSG00000258802,
AL365295.2, OTX2, LRRC9, AL133299.1, AL049874.3, ENSG00000258411, MIR625, GARIN2, ENSG00000258531, ADAM20, ENSG00000275630, AC004828.2, AL392024.1, DPF3, PAPLN, AF111169.3, AC007686.5, NRXN3, HISLA, EML5, PRIMA1, AL132642.1, IFI27L2, SERPINA11, SERPINA5,
LINC02292, SYNE3, ENSG00000258793, ENSG00000289278, MEG3, ENSG00000274884, ENSG00000275134, SNORD114-30, SNORD114-29, ENSG00000223403, ENSG00000259161, RN7SL472P, RNU6-244P, MIR4309, RPL21P12, ENSG00000270705, AL161669.3, RPL21P13, RPL17P4, KIF26A, ENSG00000289840, LINC02691, SIVA1, VESTAR, TMEM121,
ENSG00000253364, IGHV1-3, IGHV3-7, IGHV3-13, IGHV3-15, IGHV3-30, IGHV4-34, IGHV3-38, IGHVII-49-1, IGHV3-54, IGHVIII-82, MIR1268A, ENSG00000276141, ENSG00000290399, LOC283683, TUBGCP5, LINC02346, NSMCE3, LCIIAR, ENSG00000271333, KATNBL1, ZNF770, ENSG00000259665, ENSG00000259380, LINC02915,
ENSG00000279409, ANKRD63, RMDN3, ENSG00000259521, AC020661.4, ITPKA, LTK, PLA2G4D, MIR1282, DUOXA1, GATM, ENSG00000259342, AC022306.2, ENSG00000242737, AC084756.1, GLDN, AC026770.1, MAPK6-DT, ENSG00000289025, UNC13C, MIR628, PYGO1, ENSG00000285805, TEX9, ENSG00000259353,
ENSG00000259738, AC092079.2, FOXB1, ENSG00000289162, ENSG00000240163, C2CD4A, AC103740.2, RAB8B, CA12, ENSG00000259459, MIR422A, AC103691.1, AC013553.3, AC009292.2, SKOR1-AS1, ENSG00000271232, ENSG00000259286, ENSG00000259265, ENSG00000259457, AC048383.1, ENSG00000259532, LARP6, TMEM202, LINC02259, LOC124903523,
STRA6, CCDC33, CCDC33-AS1, CYP1A1, ENSG00000260152, RPL36AP45, CIMAP1C, ENSG00000246877, TSPAN3, CRABP1, RASGRF1, ENSG00000279719, ARNT2-AS3, AC023302.1, LOC128071545, AC026956.2, UBE2Q2P2, MFGE8, RNU7-195P, AC021422.1, LINC01585, ENSG00000289017, ENSG00000258570, ENSG00000287328, ENSG00000280304,
LOC105370997, SCDAL, AC022523.1, POLR3K, SNRNP25, HBM, HBAP1, HBQ1, FBXL16, CCDC78, AL023882.1, CLCN7, PTX4, NDUFB10, FLYWCH2, AC004233.1, ENSG00000289281, RNU1-22P, OR1F1, MIR6126, AC004494.1, TRIDDENT, AC005736.2, NUDT16L1, ZNF500,
SEC14L5, USP7-AS1, ENSG00000261617, ENSG00000280153, ENSG00000262703, SNN, AC138932.5, ABCC1, ENSG00000260352, ENSG00000260430, IQCK-AS1, GP2, CRYM, ENSG00000258186, LOC107984851, GGA2, CACNG3, AC008731.1, HS3ST4, KDM8, ENSG00000278665, ENSG00000278725, SULT1A1, ENSG00000288656, ENSG00000289755,
ENSG00000289756, ENSG00000260899, TMEM265, ENSG00000280160, AC009088.1, AC026471.4, AC026471.3, RBM22P12, NETO2, AC096996.3, AC096996.2, ABCC11, HEATR3, ENSG00000259843, NOD2, LINC02168, MPHOSPH10P1, ENSG00000261804, CAPNS2, CETP, CFAP69P1, ENSG00000279019, CCDC102A, AC010542.5, TERB1,
CES3, CES4A, B3GNT9, HSF4, HSD11B2, AC009061.1, PSKH1, RNU6-23P, RPS27P26, HP, ENSG00000279420, ENSG00000240338, LOC100506281, ENSG00000280152, AC025287.2, VAT1L, ENSG00000261472, AC040169.3, KCNG4, RN7SL381P, RNU1-103P, ENSG00000289932, ENSG00000289336, ZNF469, AC138028.4,
CDT1, ENSG00000205018, SLC22A31, RNU6-430P, CPNE7, FANCA, CENPBD1P, AFG3L1P, SLC43A2, AC099684.3, RTN4RL1, SGSM2, CCDC92B, PLD2, SCIMP, PITPNM3, ENSG00000274114, ENSG00000290366, ALOX12P2, ENSG00000267047, NEURL4, ENSG00000224647, AC113189.1, CCDC42, NTN1,
AC087501.3, SHISA6, HS3ST3A1, ENSG00000239203, SNHG29, ENSG00000277108, LRRC75A, AC055811.1, FLCN, ENSG00000264187, SHMT1, PRPSAP2, AC007952.4, SNORD3D, LINC02693, ENSG00000263368, PYY2, SLC46A1, ALDOC, ENSG00000263781, PIPOX, ENSG00000263370, RPL21P123, RPL9P30, LOC124904117,
SLC6A4, MIR193A, AC003101.2, AC007923.4, AC004253.2, COPRS, SUZ12, LNCMB1, ENSG00000287506, UNC45B, ENSG00000266981, ENSG00000267315, RASL10B, RDM1, CCL3-AS1, AC243571.2, DDX52, AC243585.1, HNF1B, NPEPPSP1, MLLT6, AC006449.2, AC006441.3, LASP1NB, RDM1P5,
ARL5C, ENSG00000265799, SNORD124, MIR6867, ENSG00000264655, ENSG00000279806, KRTAP29-1, KRTAP16-1, LINC00974, KRT17, RAMP2, RAMP2-AS1, WNK4, VAT1, RND2, LOC124904138, RNU6-470P, ENSG00000267691, FAM171A2, MEIOC, GJC1, MIR6783, LINC02210, LINC02210-CRHR1, NPEPPS,
AC004477.3, HOXB3, HOXB8, AC091179.1, ENSG00000251461, AC006487.2, AC027801.1, AC021491.3, AC091062.1, CA10, ENSG00000263096, AC004584.1, CCDC182, ENSG00000229590, OR4D2, TSPOAP1-AS1, TSPOAP1, GDPD1, ENSG00000280852, CA4, TBX4, POLRMTP1, SNORA50C, ENSG00000281311, ENSG00000270714,
ENSG00000264057, AXIN2, KPNA2, ABCA6, LINC01483, ENSG00000230258, ENSG00000266501, SDK2, CD300LB, LOC107985074, FADS6, USH1G, OTOP3, HID1-AS1, SUMO2, ENSG00000267518, AANAT, UBE2O, AC015802.3, SNORD1B, SNORD1A, LOC122455342, RNU6-97P, AC016168.1, SEPTIN9-DT,
AC111182.2, TMEM235, ENSG00000267432, RNU6-638P, AC116025.2, EIF4A3, ENSG00000279259, LOC400627, BAIAP2, AC115099.1, PDE6G, MAFG-AS1, AC145207.7, CD7, SECTM1, ENSG00000262147, USP14, AP000915.2, LPIN2, DLGAP1, TMEM200C, LOC121725015, AP001021.3, ARHGAP28, GACAT2,
TWSG1, TWSG1-DT, AP005432.1, LINC01254, AP001099.1, MIR7153, ENSG00000267292, PPIAP56, ENSG00000267570, LDLRAD4-AS3, RNU6-316P, LINC01443, AP005121.2, LOC124900410, GREB1L-AS1, SLC35D4, AC104961.1, CDH2-AS1, DSC3, DSG2-AS1, TTR, GAREM1, ENSG00000228835, CCDC178, DTNA-AS1,
CELF4, LOC124904288, LOC101927879, ENSG00000225253, SYT4, LOXHD1, ENSG00000266905, DYNAPP3, DYNAP, AC104365.3, CDH20, RNF152, AC040896.1, DOK6, ENSG00000288828, AC091646.1, CBLN2, ZNF516-AS1, ENSG00000266312, ZNF236-DT, AC018529.1, AC091027.1, SALL3, ENSG00000263146, ENSG00000279637,
PARD6G, AC010641.2, CIMAP1D, PALM, MIR3187, ELANE, ENSG00000290166, STK11, ENSG00000267778, APC2, ENSG00000275468, OAZ1, ENSG00000273734, RN7SL121P, GNG7, ZNF556, TLE2, NFIC, ENSG00000279599, HMG20B, MAP2K2, CHAF1A, ENSG00000233270, CAPS, ENSG00000284490,
ENSG00000290427, INSR, MCOLN1, ENSG00000268614, MIR6792, CLEC4GP1, EVI5L, TIMM44, AC010336.8, FBN3, ENSG00000167774, RPS28, NDUFA7, PRAM1, ZNF177, CDKN2D, SPC24, AC008543.3, MAN2B1, WDR83, GET3, AC018761.3, MIR5684, MAST1, DNASE2,
AC020934.2, ENSG00000267417, RN7SL619P, MIR1199, ENSG00000256210, SLC1A6, ENSG00000268564, MIR1470, AC004597.1, ENSG00000291059, LOC729654, CIB3, ENSG00000269095, AC010319.5, KCNN1, SSBP4, AC005253.1, ZNF486, ZNF626, ENSG00000269110, ZNF66, ZNF492, ENSG00000269837, ENSG00000290593, AC005580.1,
ENSG00000267760, PDCD5, ENSG00000267245, AC008738.1, ENSG00000267714, CHST8, AC010504.1, PDCD2L, FXYD7, AC002511.1, NPHS1, KIRREL2, TYROBP, ENSG00000291089, MAP4K1-AS1, ACTN4, AC022144.1, IFNL4, ENSG00000269588, LGALS17A, LOC112268252, DMRTC2, LYPD4, ATP1A3, ENSG00000285505,
MIR4323, TMEM145, AC005392.3, L34079.3, RSPH6A, ENSG00000269148, NANOS2, PGLYRP1, AC011484.1, BBC3, C5AR1, IZUMO1, NUCB1-AS1, LHB, KASH5, LOC101928295, PTH2, GFY, PTOV1, PTOV1-AS1, MIR4751, KCNC3, LRRC4B, SMIM47, KLK2,
KLK6, KLK13, AC063977.6, ENSG00000268336, VSIG10L, ENSG00000269580, ENSG00000268267, ZNF702P, HMGN1P32, PRKCG, ENSG00000249189, ENSG00000251431, LAIR1, AC245884.8, GP6, EPS8L1, PPP1R12C, TNNI3, ENSG00000267110, TMEM150B, TMEM238, SSC5D, ZNF71, RNF225, ALKAL2,
LINC01250, AC019118.2, LOC101929510, ENSG00000225642, GRHL1, CYS1, MIR4429, OSR1, TDRD15, LOC107985792, ENSG00000276087, AC013267.2, KIF3C, ENSG00000286707, AC013403.2, KHK, ABHD1, FNDC4, GCKR, SNORD53, SNORD53B, CLIP4, CAPN14, ENSG00000289727, ENSG00000228262,
MYADML, AC009229.3, DHX57, MORN2, ARHGEF33, LOC375196, CDKL4, LOC101929667, RNU4-63P, ENSG00000226523, OXER1, LINC01126, PLEKHH2, ENSG00000277311, LINC01833, ENSG00000274547, SIX3, SIX3-AS1, MCFD2-AS1, KCNK12, ENSG00000224344, ENSG00000289627, ENSG00000227799, ENSG00000233723, RPL26P13,
REL, REL-DT, AC093159.1, CEP68, ENSG00000214533, PROKR1, FIGLA, CD207, ATP6V1B1-AS1, LOC105374796, TEX261, ENSG00000258881, ENSG00000289327, EMX1, RAB11FIP5, AC010913.1, LBX2, LBX2-AS1, HK2-DT, LOC124906195, TCF7L1, TMEM150A, RNF103-CHMP3, CYTOR, LOC100419917,
RNU2-63P, LOC105374852, IGKC, IGKV6D-41, SOWAHCP5, TEKT4, ZNF892, ENSG00000289370, AC008268.1, ITPRIPL1, LOC105373496, CNNM4, ANKRD39, SEMA4C, AC092636.1, CNGA3, AC092675.2, YWHAQP5, REV1, AFF3, ENSG00000230140, LOC107985789, ENSG00000205716, ENSG00000277527, RPL23AP27,
LINC02946, WASF1P1, GMCL1P2, NPHP1, ACOXL, ZC3H8, AC012442.2, AC012442.1, CKAP2L, IL37, ENSG00000234174, MIR1302-3, ACTR3-AS1, DPP10-AS1, TMEM177, AC012363.1, GLI2, LOC124907880, RPS17P7, ELOAP1, CNTNAP5, CNTNAP5-DT, GYPC, ENSG00000235128, RNU7-182P,
AMMECR1L, HS6ST1, AC012451.1, ENSG00000289374, RAB6C, RAB6C-AS1, SMPD4, RAB6D, AC073869.5, MTCO2P5, LOC124906080, QTMAN, ENSG00000273537, ENSG00000277444, ERMN, PKP4-AS1, ENSG00000280105, SLC38A11, SCN3A, RN7SL813P, SPC25, LOC124900531, MYO3B-AS1, AC078883.2, ENSG00000280414,
LNPK, HOXD13, HOXD11, AC009336.1, HOXD1, HAGLR, MIR7704, ENSG00000213069, MIR6512, MIR4437, ENSG00000289389, FRZB, AC021851.2, AKAP19, SATB2-AS1, AOX1, TMEM237, AC007279.2, SNORD70, ENSG00000226261, AC064836.2, LOC100287498, ICOS, AC008269.1, CRYGD,
VWC2L, ENSG00000279348, LOC107985984, ENSG00000287498, TNS1-AS1, GPBAR1, AC009974.2, PRKAG3, ASIC4, ENSG00000227432, AC011233.2, AC009410.1, ENSG00000290097, SLC16A14, MIR1244-1, ENSG00000230122, UGT1A6, AC093915.1, LOC105373953, MLPH, ENSG00000289261, ENSG00000219159, SNED1, ENSG00000235351, SNPH,
OXT, LOC124904983, AL121890.5, LRRN4, LINC01751, ENSG00000224711, AL354824.1, KIF16B, AL049648.1, AL121759.1, ENSG00000278410, FOXA2, LINC03125, AL390037.1, NAPB, CST9LP2, AL049594.1, VSX1, AL121772.2, ENSG00000282870, ENSG00000282995, AL034550.1, AL133343.1, E2F1, ENSG00000228958,
ENSG00000231034, NCOA6, ENSG00000279253, GDF5, CEP250, MIR1289-1, RBM39, PHF20, NDRG3, RN7SL237P, TGM2, BPI, AL391095.3, CHD6, SRSF6, ENSG00000288000, RNU6-1251P, SGK2, HNF4A-AS1, WFDC2, CTSA, NEURL2, AL008726.1, MMP9, ENSG00000215452,
SLC13A3, AL031666.3, AL357558.3, RNF114, ENSG00000231265, AL161937.1, LINC01273, AL133230.1, ENSG00000259723, ENSG00000124097, ZBP1, AL354984.2, ENSG00000124224, ENSG00000225806, CDH26, MIR548AG2, MIR3195, LOC105376995, ENSG00000272259, EEF1A2, TNFRSF6B, AL121845.4, ENSG00000279610, AL355803.1, AL121581.2,
PCMTD2, ENSG00000286146, LINC01667, ENSG00000275945, ENSG00000233236, APP-DT, AP001595.2, AP001596.1, RPL23P2, AF124730.1, BACH1-IT3, TIAM1, TCP10L, AP000290.1, DNAJC28, ENSG00000249209, SLC5A3, MRPS6, ENSG00000272657, LINC00160, RUNX1-AS1, ENSG00000226054, AP000697.1, AP001429.1, KCNJ15,
LINC00114, RPSAP64, SNORA62, GET1, PCP4, LINC01671, HSF2BP, RRP1B, LOC105372832, KRTAP10-6, KRTAP12-3, PICSAR, AL133493.2, AC006946.2, TMEM191B, AC004461.2, AC000082.1, RTN4R, PRODHLP, AIFM3, LRRC74B, ENSG00000206145, ENSG00000290799, CCDC116, MIR130B,
VPREB1, ENSG00000224144, ZNF280A, ENSG00000274381, IGLV2-8, MIR650, IGLV3-7, IGLJ5, RN7SL263P, ENSG00000234928, GUSBP11, ENSG00000290440, MIF, ENSG00000225098, AL022323.2, SRRD, ENSG00000227201, LIF, LIF-AS2, ENSG00000279699, RNF215, RNU6-564P, AC004832.4, SELENOM, INPP5J,
ENSG00000214125, RNU6-1128P, DRG1, LARGE-AS1, ENSG00000232081, AL022334.2, APOL4, MIR6819, LL22NC01-81G9.3, MFNG, TMEM184B, DMC1, RPL7P52, EP300-AS1, LOC105377203, NFAM1, RRP7BP, AL121672.3, MIRLET7A3, TTC38, LINC02925, TAFA5, AL671710.1, TTLL8, PLXNB2,
PPP6R2, CIMAP1B, MAPK8IP2, CHL1, ENSG00000224318, MIR4790, AC026202.1, LOC105376944, AC066585.1, SSUH2, ATP2B2, RPL13AP27, SYN2, TIMP4, RNU6-454P, RNU7-10P, BALR6, ZNF385D-AS1, UBE2E2, ENSG00000271943, KLHL25P1, OSBPL10-AS1, TRIM71, AC112211.1, ENSG00000289420,
DCLK3, ENSG00000236411, ENSG00000288972, CTDSPL, ENSG00000290076, ENSG00000287958, ENSG00000230757, MYRIP, MRPS31P1, CCK, ENSG00000230084, ZNF662, KRABD1, ENSG00000273291, ENSG00000271192, AC006058.3, TOPAZ1, TCAIM, ZNF445, LARS2, RN7SL145P, FLT1P1, CCR3, PRSS46P, UQCRC1
